# peroxisome biogenesis disorder 8A

Organism: Xenopus laevis
Source: Alliance of Genome Resources disease annotations
Evidence codes: IEA electronic annotation

A Zellweger syndrome that has material basis in homozygous mutation in the PEX16 gene on chromosome 11p11.

Associated genes (1):
- pex16.S (peroxisomal biogenesis factor 16 S homeolog): implicated via orthology, IEA based on PEX16 (Hsa)

Identifier: DOID:0080483
Synonyms: PBD8A; peroxisome biogenesis disorder 8A (Zellweger)
Parent terms: is a peroxisomal biogenesis disorder; is a Zellweger syndrome
